Organism: Homo sapiens
Source: MSigDB 2026.2.Hs, GO molecular function

Members (5):
- CD1A (CD1a molecule)
- CD1B (CD1b molecule)
- CD1C (CD1c molecule)
- CD1D (CD1d molecule)
- CD1E (CD1e molecule)

Set: GOMF_ENDOGENOUS_LIPID_ANTIGEN_BINDING
endogenous lipid antigen binding
Exact source: GO:0030883
